nephronophthisis 1
Mus musculus, Alliance of Genome Resources disease annotations

A nephronophthisis that has material basis in homozygous or compound heterozygous mutation in or deletion of the NPHP1 gene on chromosome 2q13.

Identifier: DOID:0111112
Synonyms: juvenile nephronophthisis; juvenile nephronophthisis 1; Nephronophthisis, Familial Juvenile; NPH1; NPHP1; type 1 nephronophthisis
Parent terms: is a nephronophthisis
Evidence codes: IEA electronic annotation; TAS traceable author statement

Associated genes (1):
- Nphp1 (nephronophthisis 1 (juvenile) homolog (human)): implicated, TAS (Nphp1<em1Lisu>) PMID:34415307; TAS (Nphp1<em1Ssau>) PMID:35482924 | implicated via orthology, IEA based on NPHP1 (Hsa)

Shown not to apply (1):
- Nphp1 : not implicated, TAS (Nphp1<tm1.1Hung>) PMID:18684731
